anchored component of presynaptic membrane
Homo sapiens, SynGO expert annotations, shown on human orthologs

Identifier: GO:0099026
Parent terms: under presynaptic membrane

Genes annotated directly (10):
- MARCKS (myristoylated alanine rich protein kinase C substrate): (Intact tissue, Antagonist / agonist, Electron Microscopy) PMID 2332803
- MARCKSL1 (MARCKS like 1): (Intact tissue, Non-neuronal tissue, Antibody, Western blot, Biochemical fractionation) PMID 8557647
- RAC1 (Rac family small GTPase 1): (Intact tissue, Antibody, Electron Microscopy) PMID 34269176
- SNAP25 (synaptosome associated protein 25): (Intact tissue, Antibody, Electron Microscopy, Western blot, Biochemical fractionation) PMID 7698978
- CNTN5 (contactin 5): (Intact tissue, Cultured neurons, Antibody, Confocal, Western blot, Biochemical fractionation) PMID 22285261
- RGS7BP (regulator of G protein signaling 7 binding protein): (Intact tissue, Antibody, Electron Microscopy) PMID 18094251
- GPC4 (glypican 4): (Intact tissue, Non-neuronal tissue, Over-expression, Antibody, Confocal) PMID 23911103
- CNTN1 (contactin 1): (Intact tissue, Antibody, Electron Microscopy) PMID 1729438
- CNTN6 (contactin 6): (Intact tissue, Antibody, Confocal, Western blot, Biochemical fractionation) PMID 19672956
- LSAMP (limbic system associated membrane protein): (Intact tissue, Cultured neurons, Antibody, Electron Microscopy) PMID 1688937
